# Tgif disruption of Shh signaling

Organism: Homo sapiens
Source: Harmonizome dataset WikiPathways Pathways 2024
Set type: pathway
Association: protein-pathway associations from curated pathways
Measurement: association by literature curation

Genes (9):
- TGIF1 (TGFB induced factor homeobox 1)
- FGF8 (fibroblast growth factor 8)
- SHH (sonic hedgehog signaling molecule)
- FOXG1 (forkhead box G1)
- GLI3 (GLI family zinc finger 3)
- NODAL (nodal growth differentiation factor)
- NKX2-1 (NK2 homeobox 1)
- SMAD2 (SMAD family member 2)
- TGIF2 (TGFB induced factor homeobox 2)

Link: https://www.wikipathways.org/pathways/WP3674.html
